Organism: Drosophila melanogaster
Source: Gene Ontology annotations
Aspect: biological process
Evidence codes: IBA biological aspect of ancestor; IEA electronic annotation; IGI genetic interaction; ISS sequence or structural similarity

Genes annotated directly (4):
- Crk (Crk oncogene): involved in, ISS
- Eph (Eph receptor tyrosine kinase): involved in, IEA; ISS PMID:10356296
- Ephrin (ephrin): involved in, IBA
- Reph (Regulator of eph expression): involved in, IGI with Eph, Ephrin PMID:22615969; IBA

GO term: ephrin receptor signaling pathway
The series of molecular signals initiated by ephrin binding to its receptor, and ending with the regulation of a downstream cellular process, e.g. transcription.
Identifier: GO:0048013
Synonyms: Eph receptor signaling pathway; Eph receptor signalling pathway
Parent terms: is a cell surface receptor protein tyrosine kinase signaling pathway
